Drug targets in DrugBank (Homo sapiens), drug, status and target genes

Balicatib (status not stated): CTSK
Cyanamide (experimental): CTSK, CA2
Dibenzyl (carbonylbis{2,1-hydrazinediyl[(2S)-4-methyl-1-oxo-1,2-pentanediyl]})biscarbamate (experimental): CTSK
MIV-701 (status not stated): CTSK
MIV-711 (status not stated): CTSK
N-(2-AMINOETHYL)-N~2~-{(1S)-1-[4'-(AMINOSULFONYL)BIPHENYL-4-YL]-2,2,2-TRIFLUOROETHYL}-L-LEUCINAMIDE (experimental): CTSK
N-[(2S)-4-Methyl-1-oxo-1-{[(4S)-3-oxo-1-(2-pyridinylsulfonyl)-4-azepanyl]amino}-2-pentanyl]-1-benzofuran-2-carboxamide (experimental): CTSK
N2-({[(4-Bromophenyl)Methyl]Oxy}Carbonyl)-N1-[(1s)-1-Formylpentyl]-L-Leucinamide (experimental): CTSK
N2-[(Benzyloxy)carbonyl]-N-[(3R)-1-{N-[(benzyloxy)carbonyl]-L-leucyl}-4-oxo-3-pyrrolidinyl]-L-leucinamide (experimental): CTSK
N2-[(benzyloxy)carbonyl]-n1-[(3S)-1-cyanopyrrolidin-3-yl]-l-leucinamide (experimental): CTSK
ONO-5334 (status not stated): CTSK
Odanacatib (status not stated): CTSK
Relacatib (status not stated): CTSK
TERT-BUTYL 2-CYANO-2-METHYLHYDRAZINECARBOXYLATE (experimental): CTSK
Tert-Butyl(1s)-1-Cyclohexyl-2-Oxoethylcarbamate (experimental): CTSK
[1-(4-Fluorobenzyl)Cyclobutyl]Methyl (1s)-1-[Oxo(1h-Pyrazol-5-Ylamino)Acetyl]Pentylcarbamate (experimental): CTSK
1-(PHENYLMETHYL)CYCLOPENTYL[(1S)-1-FORMYLPENTYL]CARBAMATE (experimental): CTSL, CTSK
Felbinac (experimental): CTSL, PTGS2, PTGS1
L-cysteic acid (experimental): CTSL, CDC25B, GLIPR2, PTPN1
(1R)-2-[(CYANOMETHYL)AMINO]-1-({[2-(DIFLUOROMETHOXY)BENZYL]SULFONYL}METHYL)-2-OXOETHYL MORPHOLINE-4-CARBOXYLATE (experimental): CTSS
2-[(2',3',4'-TRIFLUOROBIPHENYL-2-YL)OXY]ETHANOL (experimental): CTSS
CRA-028129 (status not stated): CTSS
Morpholine-4-Carboxylic Acid (1-(3-Benzenesulfonyl-1-Phenethylallylcarbamoyl)-3-Methylbutyl)-Amide (experimental): CTSS
Morpholine-4-Carboxylic Acid [1-(2-Benzylsulfanyl-1-Formyl-Ethylcarbamoyl)-2-Phenyl-Ethyl]-Amide (experimental): CTSS
Morpholine-4-Carboxylic Acid [1s-(2-Benzyloxy-1r-Cyano-Ethylcarbamoyl)-3-Methyl-Butyl]Amide (experimental): CTSS
N-(1-CYANOCYCLOPROPYL)-3-({[(2S)-5-OXOPYRROLIDIN-2-YL]METHYL}SULFONYL)-N~2~-[(1S)-2,2,2-TRIFLUORO-1-(4-FLUOROPHENYL)ETHYL]-L-ALANINAMIDE (experimental): CTSS
N-[(1S)-1-{1-[(1R,3E)-1-ACETYLPENT-3-EN-1-YL]-1H-1,2,3-TRIAZOL-4-YL}-1,2-DIMETHYLPROPYL]BENZAMIDE (experimental): CTSS
N-[(1S)-2-[(4-cyano-1-methylpiperidin-4-yl)amino]-1-(cyclohexylmethyl)-2-oxoethyl]morpholine-4-carboxamide (experimental): CTSS
N-[(1S)-2-{[(1R)-2-(benzyloxy)-1-cyano-1-methylethyl]amino}-1-(cyclohexylmethyl)-2-oxoethyl]morpholine-4-carboxamide (experimental): CTSS
N-[1-(AMINOMETHYL)CYCLOPROPYL]-3-(BENZYLSULFONYL)-N~2~-[(1S)-2,2,2-TRIFLUORO-1-(4-HYDROXYPHENYL)ETHYL]-L-ALANINAMIDE (experimental): CTSS
N-[1-(AMINOMETHYL)CYCLOPROPYL]-3-(MORPHOLIN-4-YLSULFONYL)-N~2~-[(1S)-2,2,2-TRIFLUORO-1-(4-FLUOROPHENYL)ETHYL]-L-ALANINAMIDE (experimental): CTSS
N~2~-1,3-BENZOXAZOL-2-YL-3-CYCLOHEXYL-N-{2-[(4-METHOXYPHENYL)AMINO]ETHYL}-L-ALANINAMIDE (experimental): CTSS
Petesicatib (status not stated): CTSS
4-Methylpiperazin-1-Yl Carbonyl Group (experimental): CTSV
KAND567 (status not stated): CX3CR1
Clove oil (approved, nutraceutical): CXCL10, COL1A1, VCAM1, CSF2RA
Eldelumab (status not stated): CXCL10
N-Methylleucine (experimental): CXCL10
CTCE-0214 (status not stated): CXCL12
Tinzaparin (approved): CXCL12, ITGA4, SERPINC1
